# VEPH1

Organism: Homo sapiens
Source: Harmonizome dataset Pathway Commons Protein-Protein Interactions
Set type: interacting protein
Association: protein-protein associations from low-throughput or high-throughput protein-protein interaction data
Measurement: association by data aggregation

ventricular zone expressed PH domain-containing 1.  (NCBI Entrez Gene Database, 79674)

Genes (7):
- ACVR1 (activin A receptor type 1)
- BMPR1B (bone morphogenetic protein receptor type 1B)
- EIF1B (eukaryotic translation initiation factor 1B)
- GSTK1 (glutathione S-transferase kappa 1)
- SMAD1 (SMAD family member 1)
- TGFBR1 (transforming growth factor beta receptor 1)
- TSC22D1 (TSC22 domain family member 1)

Link: http://www.ncbi.nlm.nih.gov/gene/79674
